GO term: catalytic activity, acting on a nucleic acid
Species: Xenopus tropicalis
Database: Gene Ontology annotations
Description: Catalytic activity that acts to modify a nucleic acid.
Identifier: GO:0140640
Parent terms: is a catalytic activity
Child terms with annotated genes: helicase activity (116); nuclease activity (188); mRNA cytidine N-acetyltransferase activity (1); catalytic activity, acting on DNA (212); catalytic activity, acting on RNA (384); annealing activity (2)
Aspect: molecular function
Further genes annotated only to more specific terms: 590
Evidence codes: IEA electronic annotation

Genes annotated directly (2):
- mettl4 (methyltransferase 4, N6-adenosine): enables, IEA
- mettl14 (methyltransferase 14, N6-adenosine-methyltransferase non-catalytic subunit): enables, IEA
